Phenotype: abnormal occipital lobe morphology
Species: Mus musculus
Database: Mouse Genome Informatics, Mammalian Phenotype annotations of single-gene genotypes
Description: any structural anomaly of the posterior part of the cerebral hemisphere
Identifier: MP:0000804
Parent terms: is a abnormal cerebral hemisphere morphology
Child terms with annotated genes: abnormal visual cortex morphology (11)

Genes whose perturbation gives this phenotype (2):
- Atp7b (ATPase, copper transporting, beta polypeptide): Atp7b<tx-J>/Atp7b<tx-J>
- Ccdc85c (coiled-coil domain containing 85C): Ccdc85c<hhy>/Ccdc85c<hhy> PMID:15283996

Further genes annotated to more specific terms (11):
- Ap3b1 (adaptor-related protein complex 3, beta 1 subunit)
- Arhgap33 (Rho GTPase activating protein 33)
- Braf (B-Raf proto-oncogene, serine/threonine kinase)
- Cul3 (cullin 3)
- Foxg1 (forkhead box G1)
- Hivep2 (human immunodeficiency virus type I enhancer binding protein 2)
- Pirb (paired Ig-like receptor B)
- Ppt1 (palmitoyl-protein thioesterase 1)
- Rem2 (rad and gem related GTP binding protein 2)
- Tenm2 (teneurin transmembrane protein 2)
- Tuba1a (tubulin, alpha 1A)
